# intra-Golgi vesicle-mediated transport (GO:0006891)

Organism: Saccharomyces cerevisiae
Source: YeastEnrichr library GO Biological Process 2018
Set type: genes annotated to a Gene Ontology biological process

Genes (32):
AGE1, AGE2, BET3, BOS1, COG1, COG2, COG3, COG4, COG5, COG6, COG7, COG8, COP1, GEA1, GEA2, GTS1, RET3, SEC18, SEC21, SEC26, SEC27, SEC28, SEC7, SED5, SFT1,
TRS120, TRS130, TRS65, VTI1, YHR022C, YKT6, YPT6
